Organism: Macaca mulatta
Source: Gene Ontology annotations
Aspect: cellular component
Evidence codes: IBA biological aspect of ancestor; IEA electronic annotation

Genes annotated directly (1):
- LCT (lactase): is active in, IBA | located in, IEA

GO term: external side of apical plasma membrane
The leaflet the apical region of the plasma membrane that faces the extracellular side of the cell, including any protein embedded in, attached to, or peripherally associated with it.
Identifier: GO:0098591
Parent terms: is a external side of plasma membrane; part of apical plasma membrane
